RP11-10L12.4
Homo sapiens, miEAA, NPInter mature

microRNAs (29):
hsa-miR-302b-3p, hsa-miR-6893-3p, hsa-miR-302d-3p, hsa-miR-423-5p, hsa-miR-204-3p, hsa-miR-185-3p, hsa-miR-4644, hsa-miR-302a-3p, hsa-miR-372-3p, hsa-miR-613, hsa-miR-302e, hsa-miR-190a-5p, hsa-miR-520d-5p, hsa-miR-520b-3p, hsa-miR-373-3p, hsa-miR-106a-3p, hsa-miR-520e-3p, hsa-miR-106b-3p, hsa-miR-3184-3p, hsa-miR-4458, hsa-miR-296-3p, hsa-miR-520c-3p, hsa-miR-370-3p, hsa-miR-877-3p, hsa-miR-211-3p,
hsa-miR-20b-3p, hsa-miR-190b-5p, hsa-miR-335-3p, hsa-miR-520a-5p
